# acute lymphocytic leukemia

Organism: Homo sapiens
Source: Harmonizome dataset GWASdb SNP-Disease Associations
Set type: disease
Association: gene-disease associations by manual GWAS curation
Measurement: genetic association by data aggregation from genome-wide association and other genetic association studies

A lymphoblastic leukemia that is characterized by over production of lymphoblasts. (Human Disease Ontology, DOID_9952)

Genes (384):
ARID5B, IKZF1, SLCO1B1, CEBPE, DDC, GATA3, SLC7A8, PIP4K2A, GRB10, PYGL, TP63, CDKN2A, CDKN2B-AS1, MAP1LC3B2, ST8SIA6, GLIS3, GRIA1, ZNF230, SP4, PTPRJ, SLCO3A1, SLCO1A2, VAV1, NCOA3, TBXAS1,
RYR2, NTMT2, DGKB, ELMO1, KCNE4, ST6GALNAC3, SLC6A17, RBFOX1, MAGI2, PDE4B, RIT2, RALYL, MTUS2, KCNMB2, LRMDA, LMBRD2, NUAK2, CIITA, SPRED2, MAML2, NPFFR1, PARD3, RGS3, CASR, TRMT10C,
SLC7A2, PTPRD, FAM151A, TAFA1, PCNP, TRAF5, IQGAP2, NMNAT2, DNAH17, CA10, YJU2B, ITPR2, IGF1R, HDAC4, IL26, SEMA3C, P2RY2, GOSR2, CADPS, VTI1A, RUNX1, ZNF804B, C9orf43, UBR3, CSMD1,
RIMBP2, DNAH14, SRRM4, AGBL1, PAK5, SYN3, RASGRF2, OCA2, WWOX, NBEA, ALKBH8, VPS13D, AKAP7, ROBO2, FARS2, LRGUK, PLXDC2, COL24A1, SKAP1, CDH4, CACNA1A, RBPJ, FAT3, MYCBP2, NPAS2,
DENND1A, MAN2A1, FOXP1, PLCXD3, CDH8, NUP210L, LINC00320, STAB1, FMN2, TAF1C, ERC2, OTOF, COL22A1, RSPO2, ZER1, NR4A3, NLRP14, EML6, EXOC2, XPO7, MIGA2, MRPS28, UBAP2L, EIF4E3, ZFHX4,
USP6NL, CALN1, DNAAF1, ANTXR1, OTOL1, SEMA5A, CDKAL1, TRIQK, FHIT, ROR1, WFDC8, DNAH1, KSR2, CDH13, TRIM71, ANXA5, GALNTL6, SHISA9, SEMA5B, APP, BTBD8, SVEP1, RCOR3, CLSTN2, CELF4,
TMC1, RORA, ITGB2, NUBPL, SPOCK1, GIMAP6, EHD4, MYO7A, DNER, CRIM1, ALK, BMPR1B, NBAS, SPTLC3, ZMAT4, GIMAP4, LHFPL6, MAGI1, DSCAM, CHN2, NKAIN2, NUBP2, CCSER1, SLC39A11, FRMD4A,
RAB31, PATJ, CARMIL1, STX11, MACROD2, TTC29, DAB1, ACSS3, RPTOR, TRPM1, TTC7A, GNAO1, CNTN5, BMP5, GALNT17, ARAP2, DCHS2, HIVEP3, CRYM, MROH2B, MSH4, ABI3BP, TMEM117, CLCA4, HEG1,
KYNU, MMP16, ATF6, EPPIN-WFDC6, DELEC1, GIMAP7, THSD4, ACAN, SH3BGR, PKD1L2, NECTIN1, TEKT5, FAR2, SSBP3, NALF1, LOC100287010, DISC1, THSD7A, TJP1, TIAM1, CERS6, ATXN1, AGBL4, ADGRF2P, AIG1,
GNAZ, BFSP2, GMDS, PDE4C, SEL1L3, LRRC4C, CCDC80, KALRN, RXFP1, CRACD, KIF26B, ASTN2, CACNA2D3, FTO, DLG2, PTPRM, TUBD1, GRK3, LAPTM5, NTNG1, UBR7, LTBP1, GLRX, VMP1, RPS3,
UNC5C, SPTSSB, RCL1, NAALADL2, GTF2IRD1, CRTAP, OPCML, MEIOB, KCNIP4, RPAP2, HTR7, PTPRT, HSDL2, NISCH, KCNA5, LOC100507391, SOX5, NFATC1, KIF17, RGS20, FBXL2, DARS1, WIPF1, FAHD1, CTNNA2,
ALAD, TMPRSS11D, MAST4, PARP9, CDH22, RBMS3, PLCB4, PRKCA, KPNA1, WFDC9, PSD3, COL13A1, FBXO31, UST, CYP26B1, CD34, PLPP4, FAM107B, MALRD1, STAC, CCDC88A, CSRNP3, LINC00469, SEMA3G, ADAMTS9,
APOL4, KDM4D, AGAP1, LAMA2, KAT6A, ADSL, HK2, IDI2-AS1, RHOJ, SLC24A4, SCN8A, ARHGAP15, KLHL41, MRPL52, PLS1, SYNPR, PITPNC1, FNDC7, AMPD3, TMEM63B, C6, FBXO7, PAQR5, LOC100507560, PID1,
CDH12, NID1, NECAP1, KDM4C, CTLA4, LACTB, LECT2, FAM162A, MAL2, SPATA13, ZNF423, P4HA3, CNTNAP2, LOC100505718, ANO3, PRKG1, ALG10, IL23R, PROP1, NTNG2, AUTS2, CHRNA3, RIN3, ZDHHC7, SCLY,
ZBTB43, PEX5L, ANKRD44, ESRRG, RNF31, RYR3, CHRM5, ASPA, GDPD5, RGS13, LIPC, SLC38A9, CNGA3, CEACAM16, PDZD2, C12orf56, KIRREL1, NPAS3, CHST3, ABCC1, KCNQ5, RGS6, LOC100130357, LHFPL3, FOCAD,
CRPPA, ODAD2, GPC6, SULT1E1, ATP8B4, ZCCHC14, SLC25A13, EFL1, GALNT18

Link: http://jjwanglab.org/gwasdb/gwasdb2/gwasdb2/go_trait/DOID:9952
